Organism: Candidozyma auris
Source: Gene Ontology annotations
Aspect: molecular function
Evidence codes: IEA electronic annotation

Genes annotated directly (1):
- B9J08_002752: enables, IEA

GO term: methylated-DNA-[protein]-cysteine S-methyltransferase activity
Catalysis of the reaction: DNA (containing 6-O-methylguanine) + (protein)-L-cysteine = DNA (without 6-O-methylguanine) + protein S-methyl-L-cysteine.
Identifier: GO:0003908
Synonyms: DNA-6-O-methylguanine:[protein]-L-cysteine S-methyltransferase activity; MGMT
Parent terms: is a S-methyltransferase activity; is a protein methyltransferase activity
